Organism: Homo sapiens
Source: miEAA, GO Annotations indirect mature

microRNAs (64):
hsa-miR-937-5p hsa-miR-515-5p hsa-miR-718 hsa-miR-128-3p hsa-miR-5579-3p hsa-miR-92b-3p hsa-miR-30e-5p hsa-miR-519e-5p hsa-miR-101-3p hsa-miR-186-5p hsa-miR-8081 hsa-miR-30b-5p hsa-miR-2681-5p hsa-miR-30d-5p hsa-miR-23b-3p hsa-miR-5695 hsa-miR-548az-5p hsa-miR-335-5p hsa-miR-30a-5p hsa-miR-513b-3p hsa-miR-145-3p hsa-miR-4762-5p hsa-miR-3662 hsa-miR-6880-3p hsa-miR-155-5p
hsa-miR-935 hsa-miR-23a-3p hsa-miR-30c-5p hsa-miR-409-3p hsa-miR-205-5p hsa-miR-627-5p hsa-miR-92a-3p hsa-miR-326 hsa-miR-4297 hsa-miR-208a-5p hsa-miR-454-5p hsa-miR-548t-5p hsa-miR-130a-5p hsa-miR-93-5p hsa-miR-374a-5p hsa-miR-513c-3p hsa-miR-6826-3p hsa-miR-6084 hsa-miR-432-5p hsa-miR-6500-3p hsa-miR-590-3p hsa-let-7e-5p hsa-miR-5581-5p hsa-miR-627-3p hsa-miR-877-3p
hsa-miR-513a-3p hsa-miR-208b-5p hsa-miR-3614-5p hsa-miR-23c hsa-miR-3679-3p hsa-miR-548n hsa-miR-3606-3p hsa-miR-519d-5p hsa-miR-889-3p hsa-miR-670-3p hsa-miR-587 hsa-miR-4485-5p hsa-miR-8070 hsa-miR-6875-3p

microRNA set: histone H3-K9 demethylation (GO:0033169)
